inner ear receptor cell differentiation (GO:0060113)
Homo sapiens, miEAA, GO Annotations indirect mature

microRNAs (4):
hsa-miR-10a-5p hsa-miR-124-3p hsa-miR-296-3p hsa-miR-335-5p
